microRNA set: Ucp2
Species: Mus musculus
Database: miEAA, NPInter mature

microRNAs (4):
- mmu-miR-431-3p
- mmu-miR-568
- mmu-miR-203-3p
- mmu-miR-654-3p
